Organism: Candida tropicalis MYA-3404
Source: Gene Ontology annotations
Aspect: biological process
Evidence codes: IEA electronic annotation

Genes annotated directly: acts upstream of or within, IEA (4):
- CTRG_01411 (Zn(2+) transporter)
- ZRT2 (low-affinity Zn(2+) transporter)
- ZRT1 (Zrt1p)
- PRA1 (Pra1p)

Further genes annotated to more specific terms (2):
CTRG_01848, CTRG_01849

GO term: zinc ion transport
The directed movement of zinc (Zn II) ions into, out of or within a cell, or between cells, by means of some agent such as a transporter or pore.
Identifier: GO:0006829
Synonyms: zinc II ion transport; zinc transport
Parent terms: is a transition metal ion transport
Child terms with annotated genes: zinc ion transmembrane transport (3)
